GO term: negative regulation of natural killer cell mediated cytotoxicity
Species: Bos taurus
Database: Gene Ontology annotations
Description: Any process that stops, prevents, or reduces the rate of natural killer mediated cytotoxicity.
Identifier: GO:0045953
Synonyms: down regulation of natural killer cell mediated cytotoxicity; down-regulation of natural killer cell mediated cytotoxicity; downregulation of natural killer cell mediated cytotoxicity; negative regulation of natural killer cell mediated cell death; negative regulation of natural killer cell mediated cell killing; negative regulation of NK cell mediated cell death
Parent terms: is a negative regulation of leukocyte mediated cytotoxicity; is a negative regulation of natural killer cell mediated immunity; is a regulation of natural killer cell mediated cytotoxicity
Regulates: negatively regulates natural killer cell mediated cytotoxicity
Child terms with annotated genes: negative regulation of natural killer cell mediated cytotoxicity directed against tumor cell target (1); protection from natural killer cell mediated cytotoxicity (1)
Aspect: biological process
Evidence codes: IEA electronic annotation; ISS sequence or structural similarity

Genes annotated directly (1):
- KLRD1 (killer cell lectin-like receptor subfamily D, member 1): involved in, ISS

Genes annotated directly: involved in, IEA (5):
NECTIN4, GRB2, NECTIN2, TIGIT, ARRB2

Further genes annotated to more specific terms (2):
TGFB1, SERPINB9
